Gene list: Sleep Disorders
Species: Homo sapiens
Database: Harmonizome dataset CTD Gene-Disease Associations
Link: http://ctdbase.org/detail.go?type=disease&acc=MESH:D012893
Set type: disease
Association: gene-disease associations by manual literature curation
Measurement: association by literature curation

Genes (667):
IL1B, POMC, HTR7, CHRNA4, CHRNB2, CYP3A4, CASP3, CYP2D6, FOS, PRL, TNF, SLC22A2, BAX, BCL2, KCNH2, DRD2, CAT, ABCB1, EGR1, MAPK1, BDNF, IL6, MAPK3, RELA, TH,
GSK3B, TP53, CYP1A2, IL10, VEGFA, CYP3A5, CASP9, GFAP, NPY, NOS2, CASP7, BCL2L1, FAS, JUN, PENK, ARC, CYP2C8, DRD1, SOD1, CASP8, AKT1, GSTP1, NUPR1, NR3C1, SOD2,
CREB1, CCL2, PTGS2, FOSB, GNAS, IL1A, NR1I2, CYP2C9, AGT, CTNNB1, CYP2C19, GJA1, CDKN1A, PARP1, TGFB1, IFNG, RGS4, ABCB11, MAPK14, SLC6A3, CRH, EDN1, CXCL8, UGT1A1, REN,
DUSP1, GNAI2, HMOX1, DDIT3, GDNF, COMT, TAC1, MYC, HTR2C, CXCL1, JUNB, GABRA1, HTR1A, HTR2A, CYP2E1, SLC6A4, GAD1, FABP1, NFKB1, COL1A1, INS, ADRB2, CCND1, DEPP1, TAGLN,
EGFR, CTSL, SGK1, NFKBIA, AVP, INHBE, CTSB, MAPK8, HMGCS1, HOMER1, GADD45A, CDKN1B, MPO, ADRB1, SREBF1, MMP9, ABCC2, GPX1, ASNS, MSMO1, CYCS, GABRG2, APP, POR, SLC2A3,
NGF, F3, IL2, HSPA8, CDK2, BAD, PDYN, DBH, FGF2, FASLG, RGS2, HSP90AA1, XIAP, PRKCD, ALDH1A1, IL4, GSTM1, SCD, NTRK2, ABCG2, BCL2L11, CREM, NOS1, CDK5, LEP,
LSS, STAT3, CYP2B6, PLCB1, IGF1, CYP1A1, FN1, EGR2, G6PD, NR0B2, APOE, GDPD3, FOSL2, HSPA5, ATM, NPPA, SIGMAR1, HTR3A, MMP3, RB1, CEBPB, CTSD, CDC42, CAMK2A, NOS3,
ATP2A2, ABCC1, PLA2G4A, PRKCE, JAK1, PRKCB, CD151, BBC3, DDC, F2, SERPINE1, RAC1, TNFSF10, HSPA1A, LPL, HSPB1, NFE2L2, NR4A1, CXCL10, GH1, SPP1, YWHAE, CFLAR, TRH, CCND3,
LDLR, BIRC5, DRD3, PRKCA, NAMPT, ALB, SLC22A1, PER1, PPARG, INHBA, MMP13, ATF3, XBP1, SDC4, ABCC3, GAL, CHEK1, SLC1A1, MMP2, ADORA1, CAMK4, GRIK2, ICAM1, ADRB3, GRM1,
IGF1R, ACHE, SLC18A2, BNIP3, TNFAIP3, SERPINA3, GRM5, CDH1, GAP43, APEX1, LHB, GEM, HINT1, RAF1, APOB, CCNE1, NPPB, AP1S1, SLC22A5, UNG, MTOR, FKBP1B, GABRB3, KCNA5, HDAC1,
TNFRSF1A, CALCA, ADORA2A, PPM1B, TXNRD1, FSHB, HSPA1B, OPRM1, EIF4EBP1, MAOA, CCN2, CNR1, VCAM1, GRIN2A, SNCA, MAP1LC3B, H2AX, APOA1, PPP3CA, ST13, MBP, GRIN2B, E2F1, MEF2A, EFNB3,
CASP12, ATF4, ID2, GSR, BMP4, UGT1A6, PCNA, MCL1, FDFT1, SCARB1, EFNA1, ELK1, FBXO32, LOX, NTS, ODC1, CYP2A6, STAR, CES2, JUND, AIFM1, TUBA1A, CASP2, CEBPD, SLC22A7,
CDK4, CXCL2, FASN, TIMP1, PPP1R1B, GRIN1, NR1D1, GAD2, CALM1, ITGB1, GSTO1, KLF10, PER2, SLC17A6, THBS1, BID, TOB1, BAG3, CX3CL1, PTP4A1, MAPK9, HSPD1, DUSP6, PPARA, ITGB5,
GRIA2, ACO2, DNAJA1, VLDLR, CCN1, EPHX1, ITGAM, IGF2, CSNK2A1, ASAH1, CCNB1, BMAL1, STAT6, MAP2K1, FADS2, PPP1R15A, CGA, SERPINB1, PDE4B, INSIG1, EDNRB, GPX3, S1PR1, GRIA3, HMGB2,
BAK1, APOA4, ATF2, SULT1A1, PON1, ATF5, TLR4, NRP1, CHGA, VIM, GCLC, CCL5, CYP1B1, MAPT, TEX261, FGFR1, GCH1, SLC6A2, ACTB, ARRB1, SLC16A1, NR4A2, ADCY7, TF, CYP19A1,
CD44, DDIT4, CAMKK2, TIMP2, HTR1B, SLC3A2, PDK4, SST, RPS6KB1, CHAC1, E2F3, AKR1C1, STIP1, ANXA4, CASP1, TRHR, MAP2, GRIA1, ASS1, IFI30, NGFR, EMP1, STAT5B, ABCC4, CALR,
PLCD4, ADRA2A, SLC20A1, EZR, LAMC1, GSTA2, NR1I3, ACIN1, PXMP4, PRKACA, HMGCR, CYBB, ROCK2, TGFA, BMP2K, GSTM2, RYR2, SRC, UCHL1, MAP2K6, SLC22A3, GSTT1, ANKRD1, NR3C2, MAP3K5,
KCNJ4, RRM2, MKI67, KRT8, MED13L, SLC17A7, FNDC4, DHCR24, NINJ1, WIPI1, ADORA2B, CALB1, UGT1A3, CDC25B, ATP1A1, CYP11A1, PLAT, TGFB2, BRCA1, TOP2A, IL18, ENC1, PSMB1, SCG2, NCOA3,
ITM2B, EHHADH, MALAT1, PLTP, CAMK2B, NEFH, STAT1, CLOCK, RGS9, PSAP, BECN1, SLC1A2, ATR, KLF4, CLU, XDH, TAAR1, TSC22D3, FOXO1, NQO1, NPAS2, ALDOA, TFRC, CCND2, IL12A,
ERBB2, DNAJB9, UGT1A8, COL11A1, RELN, IGFBP1, PARK7, UGT2B17, TRIM63, CCN4, TJP3, PPARGC1A, SREBF2, HSPE1, EEF2, CPT1A, PF4, ADCY6, INSR, DNAJC6, TSC22D1, RHOB, IDI1, PRLR, GNB2,
GNAO1, EGR3, WNT5A, LPIN1, PDIA3, FBXL3, GSTA1, OAT, WNT4, VCL, ALAD, OPRD1, SYP, NAT2, TNFRSF10B, SQLE, CAPN1, MTHFD2, KCND2, UBE2D2, STAT5A, NFKBIZ, IGFBP5, TJP1, ACTA2,
S100A9, SFPQ, PTGS1, URI1, EIF5, PIGC, ATP5F1D, ARHGEF7, GSTA4, FCGR2B, RGCC, VWF, EIF4B, NFE2L1, HPCAL1, UBC, CNOT7, GPAM, TUBB3, PDGFB, RAPGEF4, CARTPT, NDUFV2, GABRB2, CD4,
SDS, CA12, NME1, ASL, CASP6, RND2, RAD51, MAOB, HERPUD1, PKM, STMN1, RAD50, PRKCG, IL12B, PLA2G2A, APAF1, EPO, CSF2, AKT2, CAPN2, EIF4E, SYT5, GCNT2, CACNA2D1, GSK3A,
PTK2, YWHAH, ACAA1, CD68, GJB2, HPN, CALM2, CDC25A, ANXA5, PTK2B, PNMT, CRP, PKN2, INHA, HIGD1A, GSTT2, MAP2K2, CACNA1C, YWHAQ, COX5B, RRAS2, HPRT1, MANBA, SIPA1L1, IER3,
MMP1, PHGDH, RGS3, HNRNPH1, ANGPTL4, IRS1, MARCKS, ERN1, ECH1, TXNIP, CD36, PXN, SCNN1A, GAPDH, HPCA, CDK1, GDF15, PTEN, MGST1, UGT1A9, SLC7A5, GOT2, IRF9, PVALB, PHYH,
PIGA, SPON2, NOCT, GFRA1, FST, COL3A1, TPD52, SLC25A25, ACOX2, CSRP3, IL1RN, MYH7, YWHAB, GNAQ, CHKA, ME1, PHB1, DCAF8, ATP1A2, PPL, BACH1, TUBA4A, TNC, HRAS, GCK,
HSF1, USP2, ADK, ACKR3, OPRK1, IGFBP2, CRYAB, PLK2, TRIM25, CLPX, PPP1R15B, ARRB2, CCKBR, COQ8A, CXCR4, TSHB, CKB
